protein localization to phagophore assembly site
Mus musculus, Gene Ontology annotations

Any process in which a protein is transported to, or maintained at, the phagophore assembly site (PAS).

Identifier: GO:0034497
Synonyms: protein localisation to phagophore assembly site; protein localization to PAS
Parent terms: is a intracellular protein localization; part of autophagosome assembly
Aspect: biological process
Evidence codes: IBA biological aspect of ancestor; IEA electronic annotation; IMP mutant phenotype; IPI physical interaction; ISO sequence orthology; ISS sequence or structural similarity

Genes annotated directly (11):
- Stx17 (syntaxin 17): acts upstream of or within, ISO
- Pacs2 (phosphofurin acidic cluster sorting protein 2): acts upstream of or within, ISO | involved in, IBA
- Atg16l1 (autophagy related 16 like 1): acts upstream of or within, IPI with Wipi2 PMID:24954904 | involved in, IEA; ISO
- Lrba (LPS-responsive beige-like anchor): involved in, ISS; IBA; ISO
- Atg4b (autophagy related 4B, cysteine peptidase): involved in, ISO
- Rab33b (RAB33B, member RAS oncogene family): involved in, ISS; IEA; ISO
- Pik3c3 (phosphatidylinositol 3-kinase catalytic subunit type 3): acts upstream of or within, IMP PMID:24098492
- Atg4d (autophagy related 4D, cysteine peptidase): involved in, ISS; IEA; ISO
- Arfip2 (ARF interacting protein 2): involved in, ISS; IEA; ISO
- Mfn2 (mitofusin 2): acts upstream of or within, ISO
- Wipi2 (WD repeat domain, phosphoinositide interacting 2): acts upstream of or within, IPI with Atg16l1 PMID:24954904 | involved in, IBA; IEA; ISO

Genes annotated directly: involved in, IBA (6):
Atg13, Atg9a, Atg9b, Wdr45, Wdr45b, Wipi1
